microRNA set: SRRM4
Species: Homo sapiens
Database: miEAA, NPInter mature

microRNAs (6):
hsa-miR-134-5p hsa-miR-758-3p hsa-miR-382-3p hsa-miR-659-3p hsa-miR-3118 hsa-miR-3164
